# BESIFLOXACIN

Organism: Homo sapiens
Source: Probes & Drugs

Targets (4):
- GYRA: antagonist
- GYRB: modulator
- PARC: antagonist
- PARE: inhibitor; drug target
